Organism: Homo sapiens
Source: DISEASES (Jensen lab), knowledge channel; confidence from 1 to 5

Genes annotated directly (2):
- ADGRG1 (adhesion G protein-coupled receptor G1): confidence 5, MedlinePlus
- TUBB2B (tubulin beta 2B class IIb): confidence 5, MedlinePlus

Term: polymicrogyria
A brain disease that is characterized by malformation of the developing brain characterized by abnormal cortical lamination and an unusual folding pattern of the cerebral cortex such that all or part of the brain surface is taken up by an excessive number of small folds (gyri).
Identifier: DOID:0080918
Synonyms: Cerebral Micropolygyria; Cerebral Micropolygyrias; Cerebral Polymicrogyria; Cerebral Polymicrogyrias; Micropolygyria; Micropolygyrias
Parent terms: is a Malformations of Cortical Development, Group III
